response to carbohydrate
Gallus gallus, Gene Ontology annotations

Any process that results in a change in state or activity of a cell or an organism (in terms of movement, secretion, enzyme production, gene expression, etc.) as a result of a carbohydrate stimulus.

Identifier: GO:0009743
Synonyms: response to carbohydrate stimulus
Parent terms: is a response to oxygen-containing compound
Child terms with annotated genes: response to monosaccharide (32); cellular response to carbohydrate stimulus (23); response to sorbitol (2)
Aspect: biological process
Evidence codes: IDA direct assay

Genes annotated directly (1):
- ACACA (acetyl-CoA carboxylase alpha): involved in, IDA PMID:8870677

Further genes annotated to more specific terms (34):
PRKAA2, PCK2, GPER1, USF1, GPLD1, FSHR, SLC12A7, MAFA, GIP, SLC2A5, NEUROD1, RPTOR, ERN1, MLXIPL, CYP7A1, CDT1, A0A8V0XY91, TRA2B, IGF1R, SELENOT, THBS1, PFKL, FSHB, HNF4A, PTPRN,
RACK1, LIN28A, PCK1, OGT, MAPK13, SLC30A8, A0A8V0YJ50, RAB11FIP2, SYNGAP1
